Organism: Mus musculus
Source: Gene Ontology annotations
Aspect: biological process
Further genes annotated only to more specific terms: 631
Evidence codes: IBA biological aspect of ancestor; IEA electronic annotation; IMP mutant phenotype; ISO sequence orthology; ISS sequence or structural similarity

Genes annotated directly (9):
- Hnrnpab (heterogeneous nuclear ribonucleoprotein A/B): involved in, ISO
- Pten (phosphatase and tensin homolog): involved in, IMP PMID:21266327
- Pard6a (par-6 family cell polarity regulator alpha): involved in, IBA; ISO
- BC034090 (cDNA sequence BC034090): involved in, IBA
- Ogt (O-linked N-acetylglucosamine (GlcNAc) transferase (UDP-N-acetylglucosamine:polypeptide-N-acetylglucosaminyl transferase)): involved in, IEA
- Pard3 (par-3 family cell polarity regulator): involved in, ISO
- Pard6g (par-6 family cell polarity regulator gamma): involved in, IBA
- Pard6b (par-6 family cell polarity regulator beta): involved in, IBA
- Camk2d (calcium/calmodulin-dependent protein kinase II, delta): involved in, ISS; ISO

GO term: regulation of cellular localization
Any process that modulates the frequency, rate or extent of a process in which a cell, a substance, or a cellular entity is transported to, or maintained in a specific location within or in the membrane of a cell.
Identifier: GO:0060341
Synonyms: regulation of cellular localisation
Parent terms: is a regulation of localization; is a regulation of cellular process
Regulates: regulates cellular localization
Child terms with annotated genes: regulation of calcium ion transport into cytosol (22); regulation of intracellular transport (291); regulation of insulin secretion involved in cellular response to glucose stimulus (113); regulation of protein targeting to membrane (40); regulation of postsynaptic neurotransmitter receptor diffusion trapping (5); regulation of plasma membrane raft polarization (1); regulation of iron ion import across plasma membrane (3); regulation of protein localization to membrane (213); regulation of ribonucleoprotein complex localization (11)
